Organism: Mus musculus
Source: Alliance of Genome Resources curated wild-type expression
Aspect: anatomical structure

Genes expressed here (11):
- Cntn2 (contactin 2): (TS23, RNA in situ) PMID:21267068
- Qki (quaking, KH domain containing RNA binding): (TS23, RNA in situ) PMID:21267068
- Slc16a14 (solute carrier family 16 (monocarboxylic acid transporters), member 14): (TS23, RNA in situ) PMID:21267068
- Grin2b (glutamate receptor, ionotropic, NMDA2B (epsilon 2)): (TS23, RNA in situ) PMID:7518474
- Zfp36l1 (zinc finger protein 36, C3H type-like 1): (TS23, RNA in situ) PMID:21267068
- Lypd1 (Ly6/Plaur domain containing 1): (TS23, RNA in situ) PMID:21267068
- Grin2d (glutamate receptor, ionotropic, NMDA2D (epsilon 4)): (TS23, RNA in situ) PMID:7518474
- St6galnac5 (ST6 (alpha-N-acetyl-neuraminyl-2,3-beta-galactosyl-1,3)-N-acetylgalactosaminide alpha-2,6-sialyltransferase 5): (TS23, RNA in situ) PMID:21267068
- Plekha5 (pleckstrin homology domain containing A5): (TS23, RNA in situ) PMID:21267068
- Grin1 (glutamate receptor, ionotropic, NMDA1 (zeta 1)): (TS23, RNA in situ) PMID:7518474
- Kif21a (kinesin family member 21A): (TS23, RNA in situ) PMID:21267068

Structure: cerebellum intraventricular portion mantle layer
Identifier: EMAPA:18556
Parent terms: part of cerebellum intraventricular portion
